Organism: Mus musculus
Source: miEAA, GO Annotations indirect mature

microRNAs (3):
- mmu-miR-3076-3p
- mmu-miR-324-5p
- mmu-miR-3470b

microRNA set: negative regulation of connective tissue growth factor production (GO:0032683)
